# 500 genes up-regulated by SARS-CoV-2 in human intestinal organoids from GSE149312 expansion 60h

Organism: Homo sapiens
Source: Enrichr library COVID-19 Related Gene Sets 2021
Set type: gene sets from coronavirus studies: infection signatures, host interactors and screen hits
Resource: https://maayanlab.cloud/covid19/

Genes (459):
AADAC, ABCE1, ACE2, ACKR4, ADAR, ADGRF1, ADH4, ADH6, ADI1, ADNP2, AGR2, AKR1B10, ALDH1A1, ALDH5A1, ALDOB, ALG2, ALG5, ALG8, ALKBH2, AMD1, ANAPC5, ANPEP, ANXA10, ANXA13, ANXA5,
AP5S1, APEX2, ARC, ARFRP1, ARG2, ARL2BP, ARMC5, ATF5, ATOX1, ATP6V0A2, ATP9B, AUNIP, B3GALNT1, B3GALT6, BAAT, BCCIP, BCL2L12, BOLA3, BOP1, C2CD4A, C4BPB, CA2, CADPS2, CCAR1, CCDC137,
CCDC82, CCT5, CD101, CD24, CD2BP2, CD36, CD47, CDC123, CDC45, CDC6, CEP170B, CFAP36, CHAC1, CHAF1B, CISD1, CISD2, CLIC5, CLSPN, CLTB, CLU, CMPK2, CNKSR1, COMMD4, COMMD7, COPRS,
COPS9, COX11, CRELD2, CTSE, CXCL10, CXCL11, CXCL16, CXCL2, CXCL3, CYB561A3, CYP2C18, CYP2C19, CYP2J2, CYP4V2, DCAF13, DCDC2, DCTPP1, DCUN1D5, DCXR, DDX60, DDX60L, DHX34, DKC1, DKK1, DNAJB11,
DNAJB12, DNAJB9, DNAJC10, DNAJC9, DNMT1, DOK3, DPH2, DPH3, DPM2, DSEL, DTL, DUT, EBNA1BP2, ECE2, EDN1, EI24, EIF2AK2, EIF5A, ELOVL7, EME1, EMG1, ENTPD7, EPSTI1, ERI3, ETF1,
EWSR1, EXO1, EXOG, EXOSC4, EXOSC8, EZH2, FAABTP, FABP2, FABP5, FAIM, FEN1, FIGNL1, FKBP11, FOXM1, FOXRED2, FTSJ3, FUNDC1, GAS7, GATB, GFM1, GINS1, GLRX2, GLTPD2, GMNN, GPAT3,
GPRC5A, GPS1, GPS2, GPX8, GRHL3, GSTM4, GTF2H5, GUCA2A, HAT1, HBEGF, HERC5, HERC6, HGD, HGSNAT, HMGB3, HMGN2, HNRNPM, HOPX, HOXB4, HRAS, HSH2D, HSP90AA1, HSPA8, HSPBP1, HSPE1,
HUS1, IDH3A, IFI27, IFI35, IFI44, IFI44L, IFI6, IFIH1, IFIT1, IFIT2, IFIT3, IFIT5, IFITM1, IFITM3, IL18, IL1R2, IL1RN, INVS, IRF9, ISG15, JTB, KBTBD8, KIF24, KPNA2, KRT18,
KRT6B, KRT8, LAMP3, LAMP5, LAMTOR1, LAP3, LCLAT1, LONRF2, LPAR2, LSM10, LXN, LY6E, LYPD6B, LYSMD2, LYSMD4, MANEAL, MARVELD2, MAT2A, MAZ, MBNL3, MCM3, MCM6, MELK, MEP1B, METTL1,
METTL4, MFSD1, MKNK1, MLKL, MPC1, MRPL20, MRPL40, MRPL47, MRPL52, MRPL55, MRPS33, MRPS7, MSH2, MT1E, MT1F, MT1G, MT2A, MTA2, MTCH2, MTRF1L, MTTP, MUC2, MX1, MX2, MYO5C,
NABP2, NAGK, NBN, NCBP1, NDC80, NFKBIB, NHP2, NIFK, NKX3-1, NME1, NMI, NMUR2, NOL6, NOLC1, NOP14, NOP2, NOP56, NOS2, NR4A1, NUCB2, NUP93, OAS1, OAS2, OAS3, OASL,
ODC1, OIP5, OTUB2, OXCT1, PALLD, PANX1, PAQR4, PARP12, PARP14, PARP9, PCDH7, PCGF6, PCNA, PDCD2, PEPD, PGD, PGP, PHGR1, PHKG2, PKD2, PLA2G10, PLBD1, PLEKHA6, PLK2, PLK4,
PLLP, PLSCR1, PNPT1, POGLUT1, POLD3, POLE2, POLR2G, POLR2L, POLR3K, PPIF, PPIL1, PPM1K, PPP1R12C, PPT1, PRMT6, PROSER1, PRPF3, PSAT1, PSMD1, PSME2, PSME3, PSMG1, PTP4A1, PTPMT1, QDPR,
RABEPK, RAD51, RAD51C, RAE1, RARRES1, RBM12B, RBM14, RBP2, REG4, RFC3, RFC5, RFT1, RGS2, RIGI, RNASEH1, RNF34, RPGRIP1L, RRM2, RRP36, RRS1, RSAD2, SAC3D1, SACK1D, SAMD9, SAMD9L,
SCAMP3, SCARA3, SEC11C, SEC61A1, SERPINB5, SERPINB8, SF3B4, SFTA2, SFXN2, SGCB, SGK1, SLC10A2, SLC16A14, SLC25A12, SLC25A32, SLC25A51, SLC26A3, SLC27A4, SLC2A10, SLC2A11, SLC34A2, SLC35A4, SLC35F6, SLC36A1, SLC3A2,
SLC46A3, SLC51B, SLC5A6, SLC7A9, SMYD5, SNRNP25, SNRPG, SNX7, SP110, SP140L, SPAG1, SPCS1, SPDEF, SPINK4, SPRTN, SPTLC3, SRPRB, SRRT, SRSF1, SRSF2, SSR3, ST7, STARD3NL, STAT1, STEAP1,
STOX1, SUV39H1, TACSTD2, TANGO2, TAP2, TBC1D24, TCEANC2, TCF19, TCTA, TEX30, TFDP1, THEM4, TIMCC, TIMM10, TIMM23, TIMM8B, TIPIN, TK1, TMEM126B, TMEM138, TMEM220, TMSB4Y, TMX4, TPM1, TRANK1,
TRAPPC4, TRIAP1, TRIM22, TTF2, TUBA1B, TUBA1C, TXNDC15, UBE2L6, UCHL3, UGT2B15, UGT8, USP13, USP42, UTP11, UTP6, VMP1, WDR7, WDR75, XAF1, XKR6, XPO4, XPO6, YTHDC2, ZBED5, ZDHHC14,
ZDHHC17, ZDHHC6, ZFAND2A, ZNF746, ZNF880, ZNFX1, ZSCAN25, ZWILCH, ZWINT

Study: GSE149312
